Transcription factor: ZNF302 (zinc finger protein 302)
Species: Homo sapiens
Database: ChEA3, Enrichr query co-occurrence library
Content: the 300 genes that most often appear with the factor in gene lists submitted for enrichment analysis

Co-occurring genes (298):
EGR1, NCOA3, ZNF91, COLEC11, N4BP2L2, TXNIP, LUC7L3, HNRNPU, ZNF181, TTC14, PNISR, ZNF83, ZNF260, CHD9, CLK4, PCMTD1, ANKRD12, ADD3, KRCC1, ATM, CREBRF, LRIG1, DST, PIK3R1, JMJD1C,
SERPINB8, ZNF268, MALAT1, CTDSP2, ZNF226, BCLAF1, BHLHE40, PDPK1, POLR1G, ATRX, KLHL24, PXDN, KTN1, ZBTB20, ZNF84, TIA1, CALD1, TCF7L2, PHIP, MBNL2, RSRP1, EPRS1, BAZ2B, SLC38A2, RB1CC1,
ZNF292, BCL6, DDIT4, GNPDA1, SLC38A1, TRMT13, DDX17, BRWD1, TSC22D1, ZNF493, ITM2C, CRBN, WSB1, SMIM29, ZBED5, PIGU, ZNF638, ATOSA, HOOK2, MCM2, PRNP, MBNL1, MBD1, YPEL5, ZNF518A,
DMTF1, ANXA1, NKTR, ARID4A, FOS, SAMD9, DDR2, SYTL2, CCDC88A, VCAN, IL6ST, MRPS12, SSBP2, SENP7, JUN, TSC22D3, OGT, PSD3, VPS13A, NR3C1, AHSA2P, MRPS7, RICTOR, LCOR, ZNF451,
BMPR2, TMEM106B, NUCB2, ERBIN, STAT1, GCC2, HBP1, TP53INP1, LPP, ZNF280D, PRKACB, CDK6, HMGB1, EIF4A2, PJA2, SATB1, CCNG2, CREBZF, ARRDC3, ZHX1, NIPBL, POLI, PCMTD2, ZMAT3, ACADM,
BIRC3, GOPC, CITED2, BTG1, UGP2, VIM, HLTF, TRAF3, USP47, DPYSL2, ARID5B, ID2, NAMPT, BBX, NREP, PDE4DIP, NEAT1, ATF3, B2M, CASP8AP2, FAM13B, ZNF227, ZNF117, HNRNPA2B1, BCL11A,
RGS2, RORA, SOX4, NR1D2, SACS, OXR1, RCOR3, MAP4K5, MATR3, ZNF566, ZNF146, ZNF644, RBM39, THBS1, PCF11, VPS13C, SENP6, POPDC1, PSIP1, RETREG1, ZNF721, LIFR, HECA, CCNG1, TTC3,
ZRANB2, AKAP9, FYN, ARHGAP5, HMGCS1, CADPS2, TPM1, MEF2C, PMAIP1, DNAJB4, ROCK2, ZNF148, SKIC3, RRM2B, ZNF33A, HSPH1, REV3L, FEM1C, ZEB1, ZNF780A, RO60, ZFP90, DAB2, VEGFA, SRSF7,
ZNF254, FN1, CHD6, STAG2, SESN1, AURKB, ZNF680, ZNF195, IFI6, PHF3, ZFP62, CD44, RIGI, DUSP12, HOOK1, SGK1, SCAF11, ALCAM, LRRFIP1, HHAT, CYBRD1, ID1, IGF2BP3, ETS1, MAP3K1,
AKAP11, TOP2B, IFIT3, RNF213, CIRBP, SREK1, MYC, USP21, ZNF594, MAP1B, ZNF529, BIRC2, EPM2AIP1, PPP1R12A, MYLIP, ZFYVE16, CGGBP1, ZNF331, ZNF189, BTG2, CFLAR, PNRC1, FOXP1, OSBPL8, AHR,
ANKRD46, CCDC14, ARHGAP12, KLF9, ZNF33B, ITGA6, AGL, NFIA, NFIB, PNRC2, PLEKHA1, FOXO3, MARCKS, RPS24, DUSP5, ZNF615, TMEM267, MAFB, ID3, ETNK1, CAV1, SERINC1, NEMF, RAB11FIP2, MLF2,
MDM2, HSP90AA1, ABLIM1, ZNF700, KPNA5, ZBTB44, BBS10, IFRD1, RESF1, EFNA2, MAT2A, NFKBIA, PGF, LYST, TNRC6B, TRIM23, ZKSCAN1, UTRN, IFIT1, ZNF606, ZNF266, TBL1XR1, ZMYM2
